Organism: Homo sapiens
Source: Human Phenotype Ontology gene annotations

Genes with this phenotype in their diseases (1):
- OPA1 (OPA1 mitochondrial dynamin like GTPase): optic atrophy with or without deafness, ophthalmoplegia, myopathy, ataxia, and neuropathy (OMIM:125250); autosomal dominant optic atrophy, classic form (OMIM:165500)

Phenotype: Abnormal amplitude of pattern reversal visual evoked potentials
Identifier: HP:0000650
Parent terms: is a Abnormality of pattern reversal visual evoked potentials
